sperm midpiece
Rattus norvegicus, Gene Ontology annotations

The highly organized segment of the sperm flagellum which begins at the connecting piece and is characterized by the presence of 9 outer dense fibers (ODFs) that lie outside each of the 9 outer axonemal microtubule doublets and by a sheath of mitochondria that encloses the ODFs and the axoneme; the midpiece terminates about one-fourth of the way down the sperm flagellum at the annulus, which marks the beginning of the principal piece.

Identifier: GO:0097225
Parent terms: is a cellular anatomical structure; part of sperm flagellum
Child terms with annotated genes: sperm mitochondrial sheath (7)
Aspect: cellular component
Evidence codes: IBA biological aspect of ancestor; IDA direct assay; IEA electronic annotation; ISO sequence orthology; ISS sequence or structural similarity

Genes annotated directly (20):
- AABR07063281.1: located in, IEA
- Ace (angiotensin I converting enzyme): located in, IDA PMID:12444051
- Adcy3 (adenylate cyclase 3): located in, IDA PMID:32603211
- Ccdc172 (coiled-coil domain containing 172): located in, IDA PMID:24394471
- Cd52 (CD52 molecule): is active in, IBA | located in, ISO
- Cfap52 (cilia and flagella associated protein 52): is active in, ISO
- Gnal (G protein subunit alpha L): located in, IDA PMID:32603211
- Grk3 (G protein-coupled receptor kinase 3): located in, IDA PMID:8529092
- Lrrc46 (leucine rich repeat containing 46): is active in, ISO
- Omp (olfactory marker protein): located in, IDA PMID:32603211
- Ptchd3 (patched domain containing 3): located in, IDA PMID:17904097; IEA; ISO
- Rap1a (RAP1A, member of RAS oncogene family): located in, ISS; IEA; ISO
- Scnn1a (sodium channel epithelial 1 subunit alpha): located in, IDA PMID:18298571
- Slc26a3 (solute carrier family 26 member 3): located in, ISS; IEA; ISO
- Spata19 (spermatogenesis associated 19): is active in, IBA | located in, ISS; IEA; ISO
- Spef2 (sperm flagellar and cilia associated 2): is active in, IBA | located in, ISO
- Tacr1 (tachykinin receptor 1): is active in, IBA | located in, IEA; ISO
- Tacr2 (tachykinin receptor 2): is active in, IBA | located in, IEA; ISO
- Tacr3 (tachykinin receptor 3): is active in, IBA | located in, IEA; ISO
- Tomm20 (translocase of outer mitochondrial membrane 20): located in, ISS; IEA; ISO

Genes annotated directly: located in, IEA; ISO (25):
- Adgb (androglobin)
- Akap3 (A-kinase anchoring protein 3)
- Calm1 (calmodulin 1)
- Calm2 (calmodulin 2)
- Calm3 (calmodulin 3)
- Catsper3 (cation channel, sperm associated 3)
- Ccdc34 (coiled-coil domain containing 34)
- Cfap58 (cilia and flagella associated protein 58)
- Cfap65 (cilia and flagella associated protein 65)
- Dnah17 (dynein, axonemal, heavy chain 17)
- Dnah8 (dynein, axonemal, heavy chain 8)
- Dnali1 (dynein, axonemal, light intermediate chain 1)
- Dnhd1 (dynein heavy chain domain 1)
- Gk2 (glycerol kinase 2)
- Lyzl6 (lysozyme-like 6)
- Mroh2b (maestro heat-like repeat family member 2B)
- Pacrg (parkin coregulated)
- Rabl2 (RAB, member of RAS oncogene family like 2)
- Sqstm1 (sequestosome 1)
- Tbc1d21 (TBC1 domain family, member 21)
- Tekt2 (tektin 2)
- Tekt3 (tektin 3)
- Tekt4 (tektin 4)
- Unc119b (unc-119 lipid binding chaperone B)
- Wdr19 (WD repeat domain 19)

Genes annotated directly: located in, ISS; ISO (7):
Defb1, Hyal3, Mycbpap, Nherf1, Odf2, Tcp11, Vdac2

Genes annotated directly: located in, ISO (41):
- Ppp3r2 (protein phosphatase 3, regulatory subunit B, beta)
- Ift81 (intraflagellar transport 81)
- Enkur (enkurin, TRPC channel interacting protein)
- Catsperz (catsper channel auxiliary subunit zeta)
- Ift172 (intraflagellar transport 172)
- Spata7 (spermatogenesis associated 7)
- Gabarap (GABA type A receptor-associated protein)
- Prkaca (protein kinase cAMP-activated catalytic subunit alpha)
- Slc26a6 (solute carrier family 26 member 6)
- Nme8 (NME/NM23 family member 8)
- Saxo1 (stabilizer of axonemal microtubules 1)
- Cd55 (CD55 molecule (Cromer blood group))
- Il4i1 (interleukin 4 induced 1)
- Tle6 (TLE family member 6, subcortical maternal complex member)
- Atp1a4 (ATPase Na+/K+ transporting subunit alpha 4)
- Ccr6 (C-C motif chemokine receptor 6)
- Vps13a (vacuolar protein sorting 13 homolog A)
- Spata33 (spermatogenesis associated 33)
- Ppp3cc (protein phosphatase 3 catalytic subunit gamma)
- Cnbd2 (cyclic nucleotide binding domain containing 2)
- Ift27 (intraflagellar transport 27)
- Fsip2 (fibrous sheath-interacting protein 2)
- Atg16l1 (autophagy related 16-like 1)
- Cfap251 (cilia and flagella associated protein 251)
- Drc4 (dynein regulatory complex subunit 4)
- Hspd1 (heat shock protein family D (Hsp60) member 1)
- Spmip6 (sperm microtubule inner protein 6)
- Catspere (catsper channel auxiliary subunit epsilon)
- Akap4 (A-kinase anchoring protein 4)
- Garin2 (golgi associated RAB2 interactor family member 2)
- Cfap45 (cilia and flagella associated protein 45)
- Rdh12 (retinol dehydrogenase 12)
- Odad1 (outer dynein arm docking complex subunit 1)
- Cetn2 (centrin 2)
- Dnah7 (dynein, axonemal, heavy chain 7)
- Pmfbp1 (polyamine modulated factor 1 binding protein 1)
- Cfap69 (cilia and flagella associated protein 69)
- Cetn1 (centrin 1)
- Rho (rhodopsin)
- Dnajb13 (DnaJ heat shock protein family (Hsp40) member B13)
- Spag6 (sperm associated antigen 6)

Further genes annotated to more specific terms (3):
Ak2 Hsp90aa1 Irgc
